# GSK1581427A

Organism: Homo sapiens
Source: Probes & Drugs

Targets (16):
- PRKG1 (protein kinase cGMP-dependent 1): inhibitor; biochemical pActivity 7.96
- AKT1 (AKT serine/threonine kinase 1): biochemical pActivity 9.05
- ROCK1 (Rho associated coiled-coil containing protein kinase 1): inhibitor; biochemical pActivity 7.27
- BMP2K (BMP2 inducible kinase): inhibitor; biochemical pActivity 6.98
- CDC42BPB (CDC42 binding protein kinase beta): inhibitor; biochemical pActivity 7.35
- CDC42BPA (CDC42 binding protein kinase alpha): inhibitor; biochemical pActivity 6.92
- PRKACB (protein kinase cAMP-activated catalytic subunit beta): inhibitor; biochemical pActivity 7.4
- PRKX (protein kinase cAMP-dependent X-linked catalytic subunit): inhibitor; biochemical pActivity 6.29
- AKT3 (AKT serine/threonine kinase 3): biochemical pActivity 8.52
- CDC42BPG (CDC42 binding protein kinase gamma): inhibitor; biochemical pActivity 7.86
- PRKACA (protein kinase cAMP-activated catalytic subunit alpha): inhibitor; biochemical pActivity 7.68
- PKN1 (protein kinase N1): inhibitor; biochemical pActivity 5.77
- ROCK2 (Rho associated coiled-coil containing protein kinase 2): inhibitor; biochemical pActivity 7.29
- AKT2 (AKT serine/threonine kinase 2): biochemical pActivity 7.91
- PKN2 (protein kinase N2): inhibitor; biochemical pActivity 5.64
- RPS6KB1 (ribosomal protein S6 kinase B1): inhibitor; biochemical pActivity 6.32
